# SOX5 (SRY-box transcription factor 5)

Organism: Homo sapiens
Source: ChEA3 tissue library, osteoblast
Content: genes co-expressed with the factor in samples of this tissue

Co-expressed genes (300):
AKR1C3, PTGFR, RGS17, GSR, CCNJP2, PNRC1, MAFB, NRP2, SLC44A1, MCTP2, DDIT4, AC004980.7, RFTN2, LENG9, ANGPT1, METTL21C, SF3A3P1, C19orf67, TPST1, HBP1, IRF2BP2, FMO2, EVC2, AKR1C2, IL6ST,
CBR4, RP11-356C4.6, TBC1D16, ABCA6, ANKRD28, PHKG1, NDUFAF4P4, KIZ, BCL2L11, WDR86, IKZF2, GEM, RAB5CP1, CEBPA, AKR1C1, NUDT4, MTSS1, FBXL14, URB1, RP11-44D5.1, NDUFB4P1, RNF144A, CCDC68, H4C8, TAF4B,
OR1F12P, EIF4B, TRPS1, RP11-100G15.12, PARD3, NUTM2B, RP11-274J7.3, RP11-119H12.1, INSR, RP1-145M24.1, RP11-225N10.3, ROR2, EEF2, RPL9P16, MRPL37P1, RP11-102M11.1, RNF149, SLC2A3P2, H2AC15, AMFR, BANP, GCLC, FRG1HP, KLHL21, RETREG2,
RHOBTB3, FZD1, CHI3L1, ENO1P3, RP11-680G24.4, ACSL1, RP11-136F16.2, IRF2, TAS1R3, AC011406.2, H2AC6, RP11-108A14.2, RPL31P58, ZNF282, STK17B, LMO3, EDDM3CP, MKNK2, DCUN1D3, H2AC7, RP11-572F4.1, PDXK, REPS2, SLC35E2A, RP11-139K1.2,
HOXA13, CSNK1G2P1, CIMAP1A, ABCA1, AC079807.3, RP11-332O19.2, TSHZ2, H2BC21, TGIF1, CTD-2342N23.2, RPS20P15, SRMP2, MPZL1, CTD-2262B20.1, RELL1, FOXO3, AKAP13, TAS2R8, RP11-505P4.5, IGKV1-5, IGHV2-5, RETREG3, RP11-74D7.1, RPL26P9, COX6CP15,
ZNF446, OR52D1, UBC, LOC100421166, PRICKLE2, PAPLN, IGHV4-34, OR2A2, RP3-453I5.2, OR7E159P, TAS2R46, PCNAP1, AC074375.1, USP3, KDR, RP11-767L7.1, RP11-1195F20.7, TRAJ5, GSTA10P, CDKN1C, RP11-354B3.1, OR10AA1P, DUSP12P1, AP004289.2, RP5-879K22.1,
ZNF496, RP11-351O1.4, KANSL1L, CSNK1A1, CTD-2146O16.1, RP13-461N9.2, AIMP1P1, KRT18P31, AC069213.4, RP11-17G11.1, RP11-397P13.6, RP11-154D3.1, KLHL24, TIGD5, MYCBP2, EML2, RP3-520B18.1, RP11-477L16.2, RP11-666A8.11, PTX3, YY1, PM20D1, RPL17P17, H2AC19, DPYSL2,
H2AC20, RP11-307N16.6, IER5L, SLC6A6, FAM204CP, SMG1P4, RP11-20L24.1, RTL1, PHB1P12, RP11-8L18.3, AC007327.6, H2BC4, PTPRD, RP11-506H20.2, PDZD2, OR52B1P, HAND2, DAOA, RP11-687F6.4, KRT8P46, OR10A2, H4C2, APC2, TBCAP2, PTEN,
KRT18P57, FOXO1, KB-1205A7.1, GS1-115G20.2, HSP90AB4P, KRT8P44, ETF1P2, MORF4L1P5, ZNF863P, FBXO36, TAS2R9, MTRNR2L8, SMG1P5, RPL3P6, RP11-557J10.3, LINGO3, AC016549.1, TMEM64, RP11-810P12.1, APLF, TMPRSS11CP, NOA1, KRT18P37, RP1-102G20.4, INSIG1,
PMS2CL, RBM15, SOCS3, RP11-384B12.3, ERVFRD-1, RP11-272L13.4, GPR22, H4C5, DPPA5P1, RP1-66H9.1, RP11-829H16.5, RP11-1415C14.4, RPL36AP48, ZNF460, TAS2R19, CSPG4P11, AC003989.4, RP1-34B20.21, H4C16, MTRNR2L1, HS3ST4, OR7E13P, CYP2T1P, KIF26B, RP11-631M6.3,
RP11-331F4.4, OR7E2P, ZZZ3, FZD5, NBPF25P, CTD-3092A11.1, LPAR6, GUSBP4, PCDHGB6, RP11-272L13.2, CFL1P3, IL7, RP11-410C4.2, RPL13AP17, MKRN1, DSC3, RP11-368J22.2, FGGY, PRH2, HLA-Z, PIAS2, IGHA1, FAM20A, ATP1B1P1, ABCA7,
KCNK1, STON2, OMG, CDHR5, ZNRF2, DSEL, SRPX2, SAYSD1, TAS2R50, MID1IP1, FKBP5, RP11-351I21.6, RP4-777G9.1, TAS2R63P, IMMP1LP1, ELOBP4, CTB-159G17.4, FAR2P2, HAPSTR1, ANKRD30BL, HECA, RP11-525G12.1, ILF2P1, FMO3, MTND5P26
